Set: MP:0004509 abnormal pelvic girdle bone morphology
Species: Mus musculus
Database: Enrichr library MGI Mammalian Phenotype 2017
Set type: genes associated with a phenotype

Genes (39):
- Cyp27b1 (cytochrome P450, family 27, subfamily b, polypeptide 1)
- Fbn1 (fibrillin 1)
- Fgfr2 (fibroblast growth factor receptor 2)
- Fign (fidgetin)
- Npr2 (natriuretic peptide receptor 2)
- T (brachyury, T-box transcription factor T)
- Atp7a (ATPase, copper transporting, alpha polypeptide)
- TP63
- Pbx1 (pre B cell leukemia homeobox 1)
- Lrrk1 (leucine-rich repeat kinase 1)
- Scyl1 (SCY1-like 1 (S. cerevisiae))
- Col10a1 (collagen, type X, alpha 1)
- Tbx4 (T-box 4)
- Tnfsf11 (tumor necrosis factor (ligand) superfamily, member 11)
- Fgf10 (fibroblast growth factor 10)
- Pappa2 (pappalysin 2)
- Hoxc10 (homeobox C10)
- Sik3 (SIK family kinase 3)
- Rnaseh2c (ribonuclease H2, subunit C)
- Tbx3 (T-box 3)
- Scnn1b (sodium channel, nonvoltage-gated 1 beta)
- Hspg2 (perlecan (heparan sulfate proteoglycan 2))
- Akap9 (A kinase anchor protein 9)
- Ift80 (intraflagellar transport 80)
- Col1a1 (collagen, type I, alpha 1)
- Fgfrl1 (fibroblast growth factor receptor-like 1)
- Col9a2 (collagen, type IX, alpha 2)
- Col2a1 (collagen, type II, alpha 1)
- Itgb1bp1 (integrin beta 1 binding protein 1)
- Smoc1 (SPARC related modular calcium binding 1)
- Cpap (centrosome assembly and centriole elongation protein)
- Hdac2 (histone deacetylase 2)
- Comp (cartilage oligomeric matrix protein)
- Ube2g1 (ubiquitin-conjugating enzyme E2G 1)
- Pcsk5 (proprotein convertase subtilisin/kexin type 5)
- C1ORF112
- Ttc28 (tetratricopeptide repeat domain 28)
- Phex (phosphate regulating endopeptidase homolog, X-linked)
- Arsb (arylsulfatase B)
